Organism: Homo sapiens
Source: GeneSigDB
Tissue: Brain
Study organism: Human
Platform: Custom cDNA Array
Source paper: PMID 16818640, Table11

Genes (56):
INHBE, PAK6, BDKRB1, MAP3K5, TLN2, DKK1, S100A2, STAT4, MKNK2, HTR4, NEDD4L, PIK3R3, CCL26, IL23A, ACAA2, MAP2K6, SIRT4, STMN4, PLCD1, CITED2, SFRP1, SERPINB2, PCDH10, CXCR4, JAG1,
PLCL1, FZD4, TIGAR, FOS, CDKN1A, LTC4S, GFPT2, HDAC3, ITGB4, SLC1A3, GDF11, DUSP1, BIRC3, FKBP1B, PLAT, FGFR3, BMAL1, ITGA6, PDGFRL, KCNQ2, ADRB2, MKNK1, GNAO1, BCL2, RGS10,
SNCB, PLA2G4A, DUSP5, IGF2, ADGRB2, IL13RA2

Signature: Brain_Foltz06_95genes
Table 1. TSA or 5-AzaC treatment induces widespread up-regulation of genes across several important regulatory pathways
